Structure: immature posterior macula
Species: Danio rerio
Database: Alliance of Genome Resources curated wild-type expression
Description: Is an otic sensory epithelium that will develop into the mature posterior macula.
Identifier: ZFA:0001097
Synonyms: immature posterior maculae
Parent terms: is a anatomical entity; is a otic sensory epithelium; part of immature macula
Child terms with annotated genes: immature hair cell posterior macula (2)
Aspect: zebrafish anatomy

Genes expressed here (6):
- atoh1a (atonal bHLH transcription factor 1a): (Pharyngula:Prim-15, RNA in situ) PMID:17166920; (Segmentation:26+ somites, RNA in situ) PMID:17166920
- atoh1b (atonal bHLH transcription factor 1b): (Pharyngula:Prim-15, RNA in situ) PMID:17166920; (Segmentation:26+ somites, RNA in situ) PMID:17166920
- eya4 (EYA transcriptional coactivator and phosphatase 4): (Larval:Protruding-mouth, RNA in situ) PMID:18799547; (Pharyngula:Prim-25, RNA in situ) PMID:18799547; 1 more
- igfbp3 (insulin like growth factor binding protein 3): (Hatching:Long-pec, RNA in situ) PMID:15550380; (Pharyngula:Prim-15, RNA in situ) PMID:15550380
- myo7aa (myosin VIIAa): (Segmentation:26+ somites, RNA in situ) PMID:25758224; (Pharyngula:Prim-5, RNA in situ) PMID:23571216
- otx1 (orthodenticle homeobox 1): (Pharyngula:Prim-5, RNA in situ) PMID:15898063; (Pharyngula:Prim-25, RNA in situ) PMID:15898063

Further genes annotated to more specific terms (2):
- sox2 (SRY-box transcription factor 2)
- jag2b (jagged canonical Notch ligand 2b)
